# NCI-H929

Organism: Homo sapiens
Source: Harmonizome dataset Klijn et al., Nat. Biotechnol., 2015 Cell Line Gene Mutation Profiles
Set type: cell line
Association: gene-cell line associations by mutation of gene in cell line
Measurement: single nucleotide polymorphism by microarray

Human multiple myeloma cell line; established from the pleural effusion of a 62-year-old white woman with myeloma (IgAkappa) at relapse. (BRENDA Tissue and Enzyme Source Ontology, BTO_0002416)

Genes (77):
ABCA3, ACVR1B, AGFG1, ANXA2R, ATF7IP2, ATP7A, BMP1, BRCA2, CHN1, CLCNKB, COL6A2, CPLANE2, DNAH1, DPYD, DZIP3, EGFR, FAM209B, FOCAD, FREM2, GANAB, GPATCH8, GRHPR, GTF3C5, HCFC1, IARS1,
ICE1, INPP5K, IRS1, KBTBD6, KCNQ1, KDM2A, KDM5A, KIF1B, LLGL2, LRRC61, LRRCC1, MAP3K12, MCMBP, MEGF8, METTL17, MFSD11, MGA, MIF4GD, MIMS2, MTIF2, MYRF, NHLRC2, NPHP4, NRAS, NRG3,
ORM1, PAM, PCNX1, PHF21A, PLEKHM1, PPP1R16B, PRKD2, PRSS53, PRX, RYK, SEC23A, SLC2A4RG, SLX4, SPEN, STARD9, SYNJ1, TOR4A, TTBK2, TTC28, TUBGCP2, VWA8, WLS, XPO1, YIF1B, ZEB1,
ZNF717, ZNF841
